# seam cell

Organism: Pristionchus pacificus
Source: WormBase anatomy annotations

a group of hypodermal cells that lie along the apical midline of the hypodermis, at the extreme left and right sides between nose and tail

Genes expressed here (1):
- Ppa-obi-1: WBPaper00045871

Identifier: WBbt:0005753
Parent terms: is a hypodermal cell
